Cell type: Tox cells, Blood
Species: Homo sapiens
Database: singleCellBase
Papers: TOX is expressed by exhausted and polyfunctional Human effector memory CD8 + T cells
Tissue: Blood

Markers, PMID 32620560 (12):
- CD45RA
- TIGIT (T cell immunoreceptor with Ig and ITIM domains)
- CCR7 (C-C motif chemokine receptor 7)
- Lag-3
- CD244 (CD244 molecule)
- GZMB (granzyme B)
- PD-1
- CD38 (CD38 molecule)
- ENTPD1 (ectonucleoside triphosphate diphosphohydrolase 1)
- HAVCR2 (hepatitis A virus cellular receptor 2)
- Perforin
- CD28 (CD28 molecule)
